Organism: Drosophila melanogaster
Source: Gene Ontology annotations
Aspect: cellular component
Evidence codes: IBA biological aspect of ancestor; IDA direct assay; IPI physical interaction

Genes annotated directly (2):
- Pi3K92E: part of, IPI with Pi3K21B PMID:8978685; IDA PMID:9169420; IPI PMID:9169420
- Pi3K21B (Pi3K21B): part of, IDA PMID:9169420; IPI PMID:9169420; IBA

GO term: phosphatidylinositol 3-kinase complex, class IA
A class I phosphatidylinositol 3-kinase complex that possesses 1-phosphatidylinositol-4-phosphate 3-kinase activity; comprises a catalytic class IA phosphoinositide 3-kinase (PI3K) subunit and an associated SH2 domain-containing regulatory subunit that is a member of a family of related proteins often called p85 proteins. Through the interaction with the SH2-containing adaptor subunits, Class IA PI3K catalytic subunits are linked to tyrosine kinase signaling pathways.
Identifier: GO:0005943
Synonyms: 1-phosphatidylinositol-4-phosphate 3-kinase, class IA complex; 1-phosphatidylinositol-4-phosphate kinase, class IA complex; class IA PI3K complex; phosphoinositide 3-kinase complex, class IA
Parent terms: is a phosphatidylinositol 3-kinase complex, class I
